Organism: Homo sapiens
Source: INOH, ConsensusPathDB

Genes (41):
PIP4K2B, ITPKB, INPPL1, MIOX, PLCB3, PIK3C3, INPP1, SYNJ1, PLCZ1, PIP5K1B, PLCD4, ISYNA1, PIK3CA, PIP4K2A, PI4KA, PIP5K1C, IPMK, PLCB4, PIK3CG, PTEN, PIK3CB, PLCD3, PLCB2, ITPKA, SYNJ2,
PLCG2, OCRL, PIP4K2C, PIP5K1A, INPP4A, PLCD1, PIK3CD, PLCE1, IMPA1, INPP4B, PLCB1, INPP5B, INPP5A, PLCG1, IMPA2, PIK3C2A

Pathway: Inositol phosphate metabolism
